very-long-chain enoyl-CoA reductase activity
Bos taurus, Gene Ontology annotations

Catalysis of the reaction: a very-long-chain 2,3-saturated fatty acyl-CoA + NADP+ = a very-long-chain (2E)-enoyl-CoA + H+ + NADPH. This reaction is the fourth (reduction) step of the four-step fatty acid elongation cycle in the endoplasmic reticulum that extends fatty acids of C-16 or longer with an additional 2-C unit.

Identifier: GO:0102758
Parent terms: is a oxidoreductase activity, acting on the CH-CH group of donors, NAD or NADP as acceptor
Aspect: molecular function
Evidence codes: IBA biological aspect of ancestor; IEA electronic annotation; ISS sequence or structural similarity

Genes annotated directly (2):
- TECR (trans-2,3-enoyl-CoA reductase): enables, IEA; ISS; IBA
- TECRL (trans-2,3-enoyl-CoA reductase like): enables, IBA
